Organism: Mus musculus
Source: ChIP-Atlas target genes
Method: ChIP-seq peaks within 1 kb of the transcription start site, averaged over public experiments; at most 1,000 genes are listed

Genes ranked by mean peak score (1000):
Rps29, Epc1, Flcn, Polr2m, Lrp6, Kmt5b, Drc8, Rbm39, Bcl6, Srsf6, Klf7, Ino80d, Rdh14, Pnrc1, Ankrd13a, Phkb, Itfg1, Fbxl14, Cox7c, Eif1, Epc2, Sart3, Iscu, Eif5, Ppm1l,
H1f0, Rfx1, Wwp2, Clk1, Trappc2b, Ythdf3, Cspp1, Cops5, Ccnl1, Atp5mc3, Psip1, Nipsnap2, Csnk1d, Zfp335, Rab11fip2, Atp5mc2, Casd1, Ptp4a1, Smim10l1, Haus1, Atp5f1a, Fbxl3, Pdcd6ip, Atf4, Ndufab1,
Iba57, Nfyc, Pfdn4, Fnip1, Cd164, Pcbp1, Erbin, Nr1d2, Hmgb2, Cox8a, Nr2c2, Ywhae, Eno1, Gpd2, Nectin3, Trp53inp2, Nsmaf, Vamp2, Ube2b, Pcif1, Wtap, Cnbp, Hsp90aa1, Baz2b, Kmt2e,
Ppp1cb, Fbxo4, Zfp868, Ss18, Bzw1, Selenot, Vps54, Uhmk1, Ctnna1, Gtf2a1, Tasor, Hjurp, A730008H23Rik, Uchl3, Cep15, Cdc42, Ube2i, Hexim2, Ep300, Atrnl1, Cox20, Chmp3, Ythdc1, Hdac2, Rab1a,
Dyrk1a, Prdm10, Pcgf5, Atad2b, Arf1, Cmpk1, Cmas, Vps4b, Tcf12, Rbm33, Crebbp, Zmynd8, Dlg1, Slc35e2, Jag1, Tyw5, Maip1, Ptp4a2, Map2k4, Iws1, Btaf1, Snx5, Mgme1, Sf3b1, Zfp143,
Utp14b, Ppp2ca, Acsl3, Nhsl3, Prdm11, Tada3, Pdlim5, Arpc4, Lpgat1, Nfyb, Rnf19a, Capza2, Zfp445, Nfkbia, Rpl17, Zc3h6, Ppp4r3a, Harbi1, Atg13, Ddx39b, Mapk6, Itsn2, Erdr1x, Anxa2, Csnk1a1,
Zfp768, Nudt19, Prdm2, Xbp1, Zcchc7, Dennd1b, Tmem62, Coro1c, Zmym5, 2310061I04Rik, Ndufb1, Fam162a, Cpsf2, Cldn23, Mix23, Plpp2, Smim20, Slc25a24, Ppa2, Atxn7, Ankrd11, Acadl, Noct, Bcl2l13, Lin7c,
Arcn1, Raf1, Pcmt1, Lats1, Hectd1, Zbtb38, Rpl32, Dusp11, Rap1b, Wapl, Bri3, Pkn2, Mex3c, Vwa8, Mta3, H1f2, Gpcpd1, Uqcrc2, Cystm1, Zfp532, Dusp16, Zfand5, Crem, Rock2, Top1,
Smc3, Slc35a3, Samd10, Atp6v0c, Thoc7, Hipk3, Rufy1, Casp8, Hnrnpa0, Tlk2, Slc16a1, Tmem131, Slc25a3, Zfp617, Mat2a, Mrps35, Etfa, Psma3, Bag3, Rab30, Eaf2, Arhgdia, Zfyve9, Rps7, Zfx,
Atg12, Ap3s1, Smarce1, Aff4, Rab2a, Plekhf2, Selenow, Sdcbp, Mthfs, Gabpb1, Stam2, Msantd2, Rel, Zfp638, Pik3ca, Ube2n, Znrf2, Rnf220, Hif1a, Usp3, Tti2, Tomm70a, Cadps2, Zfp518a, Zmym2,
Ube2d3, Nfe2l2, Zc3h4, Strn3, Rhob, Lrrc8d, Ap4s1, Uqcrq, Srf, Sp1, Oxsm, Ngly1, Ufc1, Cox6c, Rilp, Trim7, Myl12a, Map3k7, Taf9, Rad17, Ak6, Srek1ip1, Ephb2, Cyfip1, Cwc27,
Trim39, Xpo1, Slc72a1, Aven, Ascc3, Zfp943, Zfp942, Tax1bp1, Kdm3b, Ankrd17, Map7d1, Supt20, Eif4e2, Rasa2, Nrip1, Kansl1, Ctso, Arglu1, Mef2a, Mbd2, Atl2, Wdr41, Tlk1, Hdhd2, Tusc1,
Ndufs7, Ercc6l2, Cab39, Arl6ip1, Ap1g1, Tpt1, Eef1a1, Zfand6, Scmh1, Klf11, Spint2, Fus, Rbbp6, Phf14, Hmgxb4, Golph3, Letm2, Camk2d, Tnks2, Ube3a, Rnf146, Marchf8, Adnp, Pan3, Rps6,
Ptpmt1, Gm27021, Emc8, Cox4i1, Zranb2, Raly, Cflar, Ttc14, Mettl25, Ccdc59, Usp24, Mlycd, Kdm3a, Atxn7l3b, Smad4, Gale, Srsf5, Cdx1, Srd5a3, Smurf2, Dis3l, Ppp2r2d, Nrf1, Mapk1ip1, Ets2,
Ythdc2, Rexo4, Cdip1, Rad21, Lgals3, Sqstm1, Etv6, Ebag9, Mcl1, Dazap2, Cfl2, Nsmce4a, Gabpb2, Fam117b, Nbn, Vamp3, Rrbp1, Cr1l, Mtx2, Agfg1, Cdiptos, Cdipt, Tmed5, Tm9sf2, Maff,
Ino80, Ccdc18, Smim14, Slc35d1, Kctd20, Actg1, Tmed10, Phrf1, Vti1b, Pank3, Tbce, Spg11, Fam204a, Tbck, Siah1a, Aimp1, Tle4, E030030I06Rik, Ppp2r2a, Acbd3, Hapstr1, Klf3, Csnk1g3, Cdv3, Pik3r3,
Ubb, Tnrc6a, Ptdss1, Mterf3, Stard7, Usp48, Elk4, Mrpl27, Eme1, Ddx6, Usf2, Sinhcaf, Irs2, Nipa2, Lsr, Fam187b, Sash1, Rhbdd3, Prpsap2, Lrrc58, Kif5b, Ewsr1, Uqcrfs1, Smndc1, Mppe1,
Mbnl1, Klhl9, C330018D20Rik, Rbck1, Pmf1, Krcc1, Dars1, Snrk, Maml1, Idh3a, Yipf5, Frg2f1, Foxj3, Ctcf, Napa, Mmadhc, Eif3e, Dnm1l, Arf4, Rps19, Ogdh, Herpud2, Strn4, Stam, Ndel1,
Fkrp, Cul1, Rpl11, Pex7, Dek, Cyc1, Rcbtb2, Rab11b, Ppp3cb, Brpf3, Stxbp4, Sdha, Rnpc3, Ifrd1, Cox11, Ccdc127, Unk, Nckap1, Bcl7b, Yeats4, Tspan3, Rps17, Pdhb, Ghitm, Gga1,
Chtop, Zxdb, Pdlim1, Gtpbp4, Zdhhc17, Nudt15, B230219D22Rik, Atp5mj, Mgat4a, Ifih1, Txndc15, Setd3, Larp4b, Cltc, Ccnk, Ptcd3, Polr1a, Hmgn2, Dusp8, Ssu72, Lacc1, Eef1akmt2, Dnaja2, Ccdc122, Slc35b1,
Rae1, Rac1, Gm7072, Ago2, Vezf1, Ube2e3, Seh1l, Pnpla8, Trrap, Cyb5r4, Zfp746, Zfp280d, Ttc32, Rdx, Pnrc2, Lratd2, Senp6, Scand1, Ist1, Cnbd2, Chkb, Ccdc71l, Sumo2, Nudcd3, Uqcrc1,
Kdg4, Ddx5, Atp5f1b, Ubr5, Sfpq, Lrpprc, Tdrd3, Erap1, Arfgef1, Ypel5, Ddx59, Usp25, Spr, Scarb2, Mcu, Clk4, BC049762, Ufl1, Jrk, Atp6v1h, Atp11c, Tm9sf3, Tigd5, Tfeb, Stub1,
Nudt16, Kif13a, Eef1d, Paxip1, Msra, Foxa1, Rita1, Hemk2, Morf4l1, Hnrnpa3, Get3, Ddx54, Rock1, Dennd6a, Cmc2, Cenpn, Zfp119a, St7, Dtwd2, Zcwpw2, Peli1, Azi2, Afg1l, Uqcrb, Leng8,
Klf6, Kat7, Ramacl, Sfswap, Rpl22l1, Rab7, Ptpn21, Oard1, Nfya, Mfn2, Zfp869, Smad5, Mthfsl, Gm10778, Coq7, Wdr1, Serp1, Phf5a, Ndst2, Fbrsl1, Eif2a, Aco2, Usp7, Urgcp, Supt16,
Rfx3, Ndfip1, Zbtb14, Suclg2, Stag2, Rpl27, Prrc2c, Prdx6, Ndc80, Man1a2, Kif20a, Brd8, Ppm1a, Parp12, Fem1c, Exoc6, Ca2, Akap9, Zfp639, N4bp2, Guf1, Adipor1, Srxn1, Micu2, Mafk,
Rps3a1, H4f16, Fndc3a, Crk, Clcn4, Bach1, Zfp784, Zfp1, Tm9sf1, Srp54c, Srp54b, Pwwp2a, Pnisr, Phf2, Hspe1, Hspd1, Gmeb2, Dop1a, Churc1, Calm3, Add1, Marchf7, Hnrnpul1, Trappc6b, Slc38a2,
Mrto4, Klf13, Hmgb1, Emc1, Eif4g3, Ate1, Zfp384, Ywhaz, Psmg2, Mkrn1, Mkln1, Lrrc57, Haus2, Cep76, Yeats2, Ubxn2a, Tmem192, Spata1, Setd1a, Mecom, Map7, Kansl1l, Gng5, Fgd4, Acot4,
Jak1, Hint1, Higd1a, Wbp11, Hsp90ab1, Eed, Ccdc91, Brd4, BC049715, Atp9b, Ube2l3, Thumpd2, Pex2, Pard3b, Atf1, Zfp661, Tmem80, Tm2d1, Sem1, Rmi1, Pura, Mrps5, Mllt10, Mapkapk5, Man2b2,
Lrba, Hnrnpm, Hnrnpk, Dhps, Deaf1, Sugct, Slc30a9, Ptar1, Pbrm1, Mplkip, Gtf3a, Dip2b, Rbbp5, Prmt6, Prdm15, Clk3, Plekhh1, Lysmd3, Lypla1, Ggnbp2, Zfp628, Vcp, Rela, Prrc1, Ociad1,
Mon2, Tbrg4, Tada1, Snrnp35, Prpf8, Nlrx1, Kdm1a, Dzip3, Cwc22, Cip2a, Atp2a2, Ranbp2, Pum1, Ino80c, Ube2j1, Tmbim1, Sirt1, Prmt3, Gtf2ird2, Banp, Trip12, Smim19, Slc20a2, Ppm1h, Phf10,
Ip6k1, Gnas, Fbxo36, Sub1, Ndufa10, Ywhah, Dync2i2, Ppp2cb, Mios, Ybx3, Tatdn1, Scaf11, Rps14, Ndufb9, Ildr1, H3f3b, Dyrk2, Cdkn2c, Uros, Tmco4, Tlcd4, Taf4, Srsf11, Src, Specc1l,
Lrrc40, Ddx23, Cpeb2, Clybl, Bptf, Bccip, Zfp994, Tbc1d9b, Stat5b, Srp19, Lyrm1, Ldha, Dcun1d3, Bscl2, Bhlhe40, Zfp644, Tmem238, Slc39a10, Ptbp3, Mapk1, Hbp1, Ubc, Sh3glb1, Rpn2, Rab11a,
Plscr1, Mroh8, Coq9, Ciapin1, Tnfaip3, Slc25a46, Rprd2, Esyt2, Epsti1, Dsg2, Cxadr, Commd3, Chd2, Cetn3, Cdc42ep5, Zkscan3, Vdac2, Tob1, Rpl13, Riok2, Polk, Ndufc1, Itprid2, Cert1, Amn1,
Zranb1, Zfp236, Tcp11l2, Spart, Sft2d3, Puf60, Ndfip2, Exoc2, Fbxw11, Dgat2, Tspan4, Tapt1, Prpf38b, Polr2l, Fam110c, Ermp1, Chd8, Armc8, Armc5, Zfp696, Pip4p1, Myl12b, Lemd3, Dusp23, Creb1,
Bpnt2, Vdac1, Tmem9b, Stx3, St14, Slbp, Septin11, Hnrnpab, Dnajc11, Cdca7l, 2300009A05Rik, Zfp706, Zfp292, Sppl3, Ndufv2, Ndufs2, Narf, Odc1, Mtmr3, Midn, Gorasp2, Ezr, Eif4g2, Ints15, Cpne3,
Brd2, Abhd17b, 1110059E24Rik, Wwp1, Tmeff1, Rpl5, Ptk2, Phactr4, Nup85, Kansl2, Gpbp1, Fkbp3, Ddx17, Dcun1d1, Cap1, Btbd1, Baiap2l1, Spg7, Specc1, Rpl30, Pyurf, Nbeal1, Mcm9, Malsu1, Lclat1,
Herpud1, Atp5po, Tbca, Myo1c, Mettl9, Marchf6, Leprot, Hspa4, Ddrgk1, Zfp619, Vdac3, Thumpd3, Sgms2, Nr4a2, Mbip, Lyn, Klf9, Eif4h, Dbr1, Cdkl2, Washc4, Sdhc, Rbm6, Rabl3, Ppp4r3b,
Mthfd2l, Mpz, Kcmf1, Hook1, Gtf2e1, Dync1li2, Cenpv, Slk, Ppig, Lsg1, Lactb2, H3c15, H3c14, H2ac19, H2ac18, Vps13b, Upp2, Tmem170b, Tent2, Rev1, Rbm26, Pum2, Pigc, Pcm1, Nek7,
Mal2, Dipk2a, Dcaf10, Ctdp1, Coq3, Cisd1, Acvr1, 4930558K02Rik, Zcchc9, Syde2, Rnls, Rnf4, Kbtbd2, Gtf2a2, Cpped1, Camsap3, 2200002D01Rik, Yy1, Vcl, Stpg2, Rlf, Rhbdd1, Nup205, Nr2f2, Lyrm4,
Glcci1, Fars2, Abhd16a, Ywhab, Rdm1, Ppm1b, Pafah1b1, Napepld, Irf2bp2, Hnrnpc, Cyrib, Casp7, Bcap29, Scyl3, Samm50, Rps23, Psme4, Pdk1, Nfkbiz, Idi1, Gosr1, Gas2, Gab2, Fmc1, Fancf

Factor: Dppa3 (developmental pluripotency-associated 3)
